# AKNA (AT-hook transcription factor)

Organism: Homo sapiens
Source: ChEA3 tissue library, lung
Content: genes co-expressed with the factor in samples of this tissue

Co-expressed genes (300):
NLRC5, CNOT6L, NLRC3, ITGAL, ITK, ZAP70, ZNF831, TMC8, IKZF1, PARP8, RNF125, ITGA4, ARHGAP45, KIF21B, IL7R, BCL11B, PIK3R1, DOCK2, RP11-686D22.10, IL10RA, RTP5, PTPRC, BTN3A1, RP11-1094M14.8, ACAP1,
IKZF3, RNF166, INPP5D, ARHGEF1, MAP4K1, ARHGAP30, RASAL3, PATL2, SPATA13, ADGRE5, DOCK8, ARHGAP9, CXCR4, PTPN22, KCNAB2, ARAP2, EMB, PSTPIP1, STAT4, STK10, PDE3B, GBP5, RASA2, DOCK10, DENND1C,
PIK3R5, CLEC2D, ARHGAP4, LIMD2, ATXN7, JAK3, MCOLN2, GVINP1, SFMBT2, ETS1, SH2D2A, CD5, ANKRD44, ERMN, CASP8, HCLS1, PARVG, CELF2, ARHGEF6, TENT5C, SLA, TBC1D10C, CD3E, CD37, CYTH4,
P2RY8, GZMM, ZFYVE28, MGAT4A, TRAF3IP3, MYO1F, GPRIN3, CD48, IPCEF1, CBLB, DEF6, GNG2, ZFP36L2, SEPTIN1, MYO1G, GAB3, CYTH1, PPP2R5C, CORO1A, PIK3IP1, STK17B, RBL2, SIDT1, RCSD1, CCDC88B,
PRDM1, SCML4, IL18RAP, PREX1, PRDM2, AC013264.1, RASGRP1, CD84, GPR171, CCR5, CLK1, APBB1IP, CRYBG1, CD8A, CERKL, NFATC2, PPP1R16B, CAMK4, EVL, PTK2B, SP140, ARID5A, CYLD, CYFIP2, TRANK1,
RORA, ZNF276, GMIP, CTB-133G6.1, WIPF1, ICAM3, TAGAP, SP100, ARHGAP25, TNFAIP3, FCMR, PDCD1, CDC14A, AGAP2, FAM78A, LY75, STK4, TNFSF8, EVI2A, CCDC88C, ARHGAP15, FYN, KLRK1, IL21R, CORO7,
RP11-317B3.2, FGD3, NCKAP1L, PDE7A, SPN, E2F3P1, MSL2, HECA, CNTRL, NIBAN1, LCP2, SLFN12L, DOCK11, CCDC69, IL16, TOMM20P2, SMCHD1, RP11-75L1.2, TXNIP, BTN3A3, TMC6, SAMD3, SH2D1A, AOAH, IRF4,
CEP85L, APOBEC3H, MATK, RIPK3, SASH3, CD69, TSC22D3, WNT1, SUN2, ITGB2, PYHIN1, SOCS1, LCP1, PRKCH, LCK, PDE4B, HIPK1, LDLRAD4, RNF19A, ITSN2, FCRL3, RGS14, PRF1, PIK3CD, RAPGEF6,
CD2, SAMSN1, HLA-C, PLCB2, EPC1, HERPUD2, RASSF5, KLRC4-KLRK1, KLRD1, KLF2, PTPN4, RESF1, KLF12, LAX1, KRT17P8, VAV1, BTG1P1, CXorf65, TSPYL2, PTGER4, GIMAP1, SLAMF7, ARRDC5, TRAT1, PTPN7,
IL2RB, UBASH3A, CCL4, CD6, SNX20, SELPLG, HCG4P11, ELMO1, GPR132, LEPROTL1, LYST, TRAF5, LIME1, FAM53B, GZMH, PHF11, PRKCQ, LSP1, SSH2, BICRAL, SARAF, WAS, RUNX3, CD28, KMT2E,
PLEKHA2, EVI2B, GIMAP1-GIMAP5, SYTL1, CD8B, ATF7IP, DENND2D, CTD-2207O23.3, SERPINB9, TRAC, ITGB7, C16orf54, TRIM22, JAKMIP1, FCHSD1, ADGRG5, TMEM229B, SKAP1, GIMAP4, ARHGEF3, HLA-B, PTPRCAP, TNFRSF1B, LY9, FAS,
ABCD2, PVRIG, RAC2, PPM1M, GPR174, ABI3, ADCY7, KLRC4, TRBC2, CRTAM, KAT2B, INPP4A, CARINH, SYNRG, APOBEC3G, IFITM1, BTN3A2, RNF149, GPR65, SNRK, THEMIS, RP11-693N9.2, SP4, TRGC2, CD96
